Organism: Homo sapiens
Source: miEAA, miRWalk GO mature

microRNAs (14):
hsa-miR-122-5p, hsa-miR-125a-5p, hsa-miR-145-5p, hsa-miR-155-5p, hsa-miR-16-5p, hsa-miR-186-5p, hsa-miR-21-5p, hsa-miR-26b-5p, hsa-miR-30a-5p, hsa-miR-335-5p, hsa-miR-484, hsa-miR-744-3p, hsa-miR-92a-3p, hsa-miR-98-5p

microRNA set: GO0010820 positive regulation of t cell chemotaxis
